Organism: Homo sapiens
Source: Enrichr library Rummagene signatures
Set type: gene sets mined from supplementary tables of open-access papers
Resource: https://rummagene.com/

Labelled down (47):
PSMA6, CENPE, CHEK2, CENPA, MCM8, KNTC1, DNA2, CENPF, ATRIP, H2BC11, BIRC5, MAD2L1, KNL1, CCNB2, CDC20, BLM, ERCC6L, ORC1, BRCA1, MCM10, CENPK, BRIP1, HJURP, BUB1B, H2BC5,
NUF2, H2AX, SPC24, CDC45, ORC6, SPC25, CEP152, CENPM, CLSPN, TUBGCP6, AURKB, WRAP53, CENPW, KIF18A, RAD9B, RFC4, CENPU, CDCA5, CENPL, CCNE2, POLA2, NINL

Set: PMC8006316-Table 4.xlsx-Mock Vs Chik 50Most DOWN-id
Study: PMC8006316
